# somatic blastomere(WBbt:0008447)

Organism: Caenorhabditis elegans
Source: WormEnrichr library Anatomic Associations WormBase 2018
Set type: genes associated with an anatomical structure

Genes (38):
- cyb-3 (G2/mitotic-specific cyclin-B3)
- dnc-1 (Dynactin subunit 1;Dynein associated protein domain-containing protein)
- era-1 (Embryonic mRna (mRNA) Anterior)
- fkh-2 (Forkhead box protein fkh-2)
- ftt-2 (14-3-3 domain-containing protein;14-3-3-like protein 2)
- gpa-16 (Guanine nucleotide-binding protein alpha-16 subunit)
- hcp-1 (HoloCentric chromosome binding Protein)
- hlh-2 (Helix-loop-helix protein hlh-2)
- inx-3 (Innexin-3)
- klp-16 (Kinesin motor domain-containing protein)
- med-1 (GATA-type domain-containing protein)
- med-2 (GATA-type domain-containing protein)
- mes-3 (Polycomb protein mes-3)
- mex-6 (Zinc finger protein mex-6)
- mix-1 (Mitotic chromosome and X-chromosome-associated protein mix-1)
- mom-2 (Protein mom-2)
- mrg-1 (Mortality factor related protein 1)
- neg-1 (Negative Effect on Gut development)
- nhr-2 (Nuclear hormone receptor family member nhr-2)
- oma-1 (CCCH-type zinc finger protein oma-1)
- oma-2 (CCCH-type zinc finger protein oma-2)
- ooc-5 (Torsin-like protein)
- par-3 (PDZ domain-containing protein;Partitioning defective protein 3)
- par-6 (Partitioning defective protein 6)
- pir-2 (TYR_PHOSPHATASE_2 domain-containing protein;putative tyrosine-protein phosphatase pir-2)
- plk-1 (Serine/threonine-protein kinase plk-1)
- plp-1 (Transcriptional activator plp-1)
- scc-1 (Sister chromatid cohesion protein 1)
- sdn-1 (Syndecan;putative syndecan)
- sdz-33 (F-box associated domain-containing protein sdz-33)
- sdz-36 (SKN-1 Dependent Zygotic transcript)
- sdz-4 (F-box domain-containing protein)
- spat-1 (Protein aurora borealis)
- spn-4 (RRM domain-containing protein)
- sun-1 (Sun domain-containing protein 1)
- unc-40 (Netrin receptor unc-40)
- vbh-1 (RNA helicase)
- wrm-1 (Armadillo repeat-containing protein wrm-1)
